Organism: Gallus gallus
Source: miEAA, miRBase High confidence precursor

microRNAs (152):
gga-let-7a-1 gga-let-7a-2 gga-let-7a-3 gga-let-7b gga-let-7c gga-let-7d gga-let-7f gga-let-7g gga-let-7i gga-let-7k gga-mir-100 gga-mir-101-1 gga-mir-101-2 gga-mir-103-2 gga-mir-10585 gga-mir-106 gga-mir-10a gga-mir-122-1 gga-mir-122-2 gga-mir-124a gga-mir-124a-2 gga-mir-125b-1 gga-mir-125b-2 gga-mir-126 gga-mir-128-1
gga-mir-128-2 gga-mir-129-1 gga-mir-129-2 gga-mir-129-3 gga-mir-1306 gga-mir-130a gga-mir-130b gga-mir-1329 gga-mir-132a gga-mir-133c gga-mir-135a-1 gga-mir-135a-2 gga-mir-135a-3 gga-mir-137 gga-mir-138-1 gga-mir-138-2 gga-mir-1388a gga-mir-1397 gga-mir-140 gga-mir-1416 gga-mir-142 gga-mir-143 gga-mir-144 gga-mir-1451 gga-mir-146a
gga-mir-146b gga-mir-146c gga-mir-148a gga-mir-148b gga-mir-153 gga-mir-1552 gga-mir-1560 gga-mir-16-1 gga-mir-16-2 gga-mir-1651 gga-mir-1663 gga-mir-1677 gga-mir-17 gga-mir-1720 gga-mir-1728 gga-mir-1729 gga-mir-1803 gga-mir-1805 gga-mir-181a-1 gga-mir-181b-1 gga-mir-181b-2 gga-mir-187 gga-mir-18a gga-mir-190a gga-mir-191
gga-mir-193a gga-mir-193b gga-mir-196-1 gga-mir-199-1 gga-mir-19a gga-mir-19b gga-mir-200a gga-mir-200b gga-mir-20a gga-mir-20b gga-mir-21 gga-mir-210a gga-mir-212 gga-mir-2131 gga-mir-214 gga-mir-214b gga-mir-217 gga-mir-218-1 gga-mir-218-2 gga-mir-2188 gga-mir-219a gga-mir-22 gga-mir-221 gga-mir-222a gga-mir-222b
gga-mir-23b gga-mir-24 gga-mir-26a gga-mir-26a-2 gga-mir-27b gga-mir-29a gga-mir-29b-1 gga-mir-29b-2 gga-mir-301a gga-mir-301b gga-mir-30a gga-mir-30b gga-mir-30c-1 gga-mir-30c-2 gga-mir-30d gga-mir-30e gga-mir-31 gga-mir-32 gga-mir-33-1 gga-mir-338 gga-mir-34b gga-mir-34c gga-mir-3525 gga-mir-3530 gga-mir-3531
gga-mir-363 gga-mir-365-1 gga-mir-365-2 gga-mir-383 gga-mir-429 gga-mir-458b gga-mir-460a gga-mir-460b gga-mir-489 gga-mir-490 gga-mir-499 gga-mir-551 gga-mir-6516 gga-mir-6552 gga-mir-6555 gga-mir-6649 gga-mir-7-1 gga-mir-7-2 gga-mir-7-3 gga-mir-7481 gga-mir-9-1 gga-mir-9-2 gga-mir-9-3 gga-mir-9-4 gga-mir-92-1
gga-mir-92-2 gga-mir-99a

microRNA set: High confidence set
